Set: CILIARY MEMBRANE
Species: Homo sapiens
Database: Enrichr library COMPARTMENTS Curated 2025
Set type: proteins located in a subcellular compartment
Resource: https://compartments.jensenlab.org/Search

Genes (55):
ADCY8, ARL13A, ARL13B, ARL6, BBIP1, BBS1, BBS2, BBS4, BBS5, BBS7, BBS9, CASK, CNGA2, CNGA4, CNGB1, DHRS3, DRD1, DRD2, DRD5, EFCAB7, EHD1, EHD3, EVC, EVC2, GNAT1,
GNAT2, GPR157, GPR161, GPR88, HHIP, MOSMO, NAPEPLD, PDE6A, PDE6B, PDE6G, PDE6H, PKD1, PKD1L1, PRCD, PROM1, PTCH1, RHOD, SCNN1A, SEPTIN2, SHANK2, SHANK3, SMOX, SNAP29, SSTR3, TCTN2,
TCTN3, TMEM17, TMEM231, TMEM67, TTC8
